d2
Homo sapiens, Harmonizome dataset Phosphosite Textmining Biological Term Annotations

Set type: biological term
Association: protein-biological term associations by occurrence of biological term in abstracts of publications describing phosphosite on protein
Measurement: association by text-mining

Genes (52):
- STAT1 (signal transducer and activator of transcription 1)
- GRIN2B (glutamate ionotropic receptor NMDA type subunit 2B)
- ATXN1 (ataxin 1)
- GTF2I (general transcription factor IIi)
- HDAC7 (histone deacetylase 7)
- CCND2 (cyclin D2)
- EGFR (epidermal growth factor receptor)
- FANCD2 (FA complementation group D2)
- GRIN1 (glutamate ionotropic receptor NMDA type subunit 1)
- ATP1A1 (ATPase Na+/K+ transporting subunit alpha 1)
- AKT1 (AKT serine/threonine kinase 1)
- GRIA1 (glutamate ionotropic receptor AMPA type subunit 1)
- PTPRC (protein tyrosine phosphatase receptor type C)
- PLD2 (phospholipase D2)
- CDKN1B (cyclin dependent kinase inhibitor 1B)
- VIM (vimentin)
- RPS6KB1 (ribosomal protein S6 kinase B1)
- ARPP21 (cAMP regulated phosphoprotein 21)
- PPP2CA (protein phosphatase 2 catalytic subunit alpha)
- GNAZ (G protein subunit alpha z)
- MAPK1 (mitogen-activated protein kinase 1)
- CIB1 (calcium and integrin binding 1)
- RPS6 (ribosomal protein S6)
- TH (tyrosine hydroxylase)
- IFNAR1 (interferon alpha and beta receptor subunit 1)
- DRD2 (dopamine receptor D2)
- VCP (valosin containing protein)
- PPP1R9B (protein phosphatase 1 regulatory subunit 9B)
- RB1 (RB transcriptional corepressor 1)
- SYN1 (synapsin I)
- PRKD2 (protein kinase D2)
- ATF1 (activating transcription factor 1)
- PPP1R1B (protein phosphatase 1 regulatory inhibitor subunit 1B)
- PKD1 (polycystin 1, transient receptor potential channel interacting)
- PTPRA (protein tyrosine phosphatase receptor type A)
- PRKCZ (protein kinase C zeta)
- SRC (SRC proto-oncogene, non-receptor tyrosine kinase)
- CAV1 (caveolin 1)
- CACNA1H (calcium voltage-gated channel subunit alpha1 H)
- SOX9 (SRY-box transcription factor 9)
- NR4A1 (nuclear receptor subfamily 4 group A member 1)
- BMAL1 (basic helix-loop-helix ARNT like 1)
- NSF (N-ethylmaleimide sensitive factor, vesicle fusing ATPase)
- MAPK3 (mitogen-activated protein kinase 3)
- PTPRG (protein tyrosine phosphatase receptor type G)
- CEBPA (CCAAT enhancer binding protein alpha)
- SET (SET nuclear proto-oncogene)
- CREB1 (cAMP responsive element binding protein 1)
- CAMK2A (calcium/calmodulin dependent protein kinase II alpha)
- TP53 (tumor protein p53)
- NBN (nibrin)
- SNCA (synuclein alpha)
